COLQ (Homo sapiens): relations recorded in curated interaction databases

COLQ interacts with ACHE (IntAct/HPRD) [PMID 12609505, 15526038]; BCHE (IntAct/BioGRID/HPRD) [PMID 10529218, 28514442, 33961781]; COL18A1 (BioGRID) [PMID 33961781]; COL4A2 (IntAct/BioGRID) [PMID 28514442]; COL6A1 (BioGRID) [PMID 33961781]; COL6A2 (BioGRID) [PMID 33961781]; COLGALT1 (BioGRID) [PMID 33961781]; COLGALT2 (IntAct/BioGRID) [PMID 28514442, 33961781]; CORO1A (BioGRID) [PMID 33961781]; CRTAP (IntAct/BioGRID) [PMID 28514442, 33961781]; DDX39A (BioGRID) [PMID 32393512]; FBLN1 (IntAct/BioGRID) [PMID 28514442, 33961781]; FN1 (IntAct/BioGRID) [PMID 28514442, 33961781]; MUSK (HPRD) [PMID 15159418]; MVP (BioGRID) [PMID 33961781]; P3H1 (IntAct/BioGRID) [PMID 28514442, 33961781]; P3H2 (IntAct/BioGRID) [PMID 28514442, 33961781]; P3H3 (IntAct/BioGRID) [PMID 28514442, 33961781]; P3H4 (IntAct/BioGRID) [PMID 28514442, 33961781]; P4HA1 (IntAct/BioGRID) [PMID 28514442, 33961781]; P4HB (BioGRID) [PMID 33961781]; PARP4 (BioGRID) [PMID 33961781]; PLOD1 (IntAct/BioGRID) [PMID 28514442, 33961781]; PLOD2 (IntAct/BioGRID) [PMID 28514442, 33961781]; PLOD3 (BioGRID) [PMID 33961781].
COLQ interacts with POLR2A (IntAct/BioGRID) [PMID 28514442]; POTEF (BioGRID) [PMID 33961781]; SGTB (IntAct/BioGRID) [PMID 32296183]; TEP1 (BioGRID) [PMID 33961781]; TEX15 (IntAct/BioGRID) [PMID 28514442, 33961781]; TRIM68 (IntAct/BioGRID) [PMID 28514442, 33961781].